Relations of Homo sapiens FAM20B in curated interaction databases, through Pathway Commons

FAM20B interacts with ASPHD2 (IntAct/BioGRID) [PMID 28514442, 33961781]; ATP2A3 (BioGRID) [PMID 33961781]; AVPR2 (BioGRID) [PMID 33961781]; B3GAT2 (BioGRID) [PMID 33961781]; BSCL2 (IntAct/BioGRID) [PMID 32296183, 33961781]; CD27 (BioGRID) [PMID 33961781]; CD79B (IntAct/BioGRID) [PMID 28514442, 33961781]; CENPH (BioGRID) [PMID 33961781]; CHRNA3 (IntAct/BioGRID) [PMID 28514442, 33961781]; CHRNA4 (BioGRID) [PMID 33961781]; CLEC2B (BioGRID) [PMID 33961781]; DCN (IntAct) [PMID 25331875, 25789606]; DKKL1 (IntAct/BioGRID) [PMID 28514442, 33961781]; ELAVL1 (BioGRID) [PMID 19322201]; ENTPD2 (BioGRID) [PMID 33961781]; FAM174A (BioGRID) [PMID 33961781]; FAM209A (IntAct/BioGRID) [PMID 32296183]; FFAR1 (BioGRID) [PMID 33961781]; FFAR2 (IntAct/BioGRID) [PMID 32296183]; GALNT6 (IntAct/BioGRID) [PMID 28514442, 33961781]; GOLPH3 (BioGRID) [PMID 26186194, 34473204]; GOLPH3L (BioGRID) [PMID 34473204]; GPC1 (IntAct) [PMID 25331875]; GPR152 (IntAct/BioGRID) [PMID 32296183]; HTR1B (BioGRID) [PMID 33961781].
FAM20B interacts with IPPK (IntAct/BioGRID) [PMID 28514442, 33961781]; KCNJ6 (IntAct/BioGRID) [PMID 32296183]; KLRC1 (BioGRID) [PMID 33961781]; KRTAP15-1 (BioGRID) [PMID 33961781]; LMBR1L (BioGRID) [PMID 31073040]; LPAR1 (IntAct/BioGRID) [PMID 28514442]; LPAR2 (BioGRID) [PMID 33961781]; METTL9 (BioGRID) [PMID 33961781]; NPC1 (BioGRID) [PMID 33144569]; NUP42 (BioGRID) [PMID 33961781]; P2RX1 (BioGRID) [PMID 33961781]; P2RX4 (IntAct/BioGRID) [PMID 26186194, 28514442, 33961781]; P2RY8 (BioGRID) [PMID 33961781]; PBXIP1 (BioGRID) [PMID 33961781]; PEX19 (IntAct/BioGRID) [PMID 26186194, 28514442, 33961781]; PHAX (IntAct/BioGRID) [PMID 26496610]; PRKN (BioGRID) [PMID 35256949, 35509820]; PVR (IntAct/BioGRID) [PMID 28514442, 33961781]; RNF4 (BioGRID) [PMID 29180619]; SAAL1 (BioGRID) [PMID 33961781]; SCN3B (IntAct/BioGRID) [PMID 28514442, 33961781]; SDC1 (IntAct) [PMID 25331875]; SDC4 (IntAct) [PMID 25331875]; SLC39A7 (BioGRID) [PMID 33961781]; SLC7A14 (IntAct/BioGRID) [PMID 32296183].
FAM20B interacts with SPPL2B (IntAct/BioGRID) [PMID 28514442, 33961781]; SYNE4 (BioGRID) [PMID 26186194]; TGOLN2 (BioGRID) [PMID 35696571]; TIMMDC1 (IntAct/BioGRID) [PMID 32296183]; TMEM130 (BioGRID) [PMID 33961781]; TMEM80 (IntAct/BioGRID) [PMID 32296183]; TOR1A (BioGRID) [PMID 26186194]; TRAV20 (BioGRID) [PMID 33961781]; TRIM67 (BioGRID) [PMID 36215168]; UBL4A (BioGRID) [PMID 23246001].